Organism: Homo sapiens
Source: Human Phenotype Ontology gene annotations

Genes with this phenotype in their diseases (23):
- AKT1 (AKT serine/threonine kinase 1): Meningioma (ORPHA:2495, occasional)
- BAP1 (BRCA1 associated deubiquitinase 1): Meningioma (ORPHA:2495, occasional)
- DBH (dopamine beta-hydroxylase): orthostatic hypotension 1 (OMIM:223360, 4/6)
- GLI2 (GLI family zinc finger 2): postaxial polydactyly-anterior pituitary anomalies-facial dysmorphism syndrome (OMIM:615849, 1/3)
- GNAS (GNAS complex locus): Pseudohypoparathyroidism type 1A (ORPHA:79443, very rare); Pseudohypoparathyroidism type 1C (ORPHA:79444, very rare)
- HESX1 (HESX homeobox 1): Hypothyroidism due to deficient transcription factors involved in pituitary development or function (ORPHA:226307, frequent)
- IGSF1 (immunoglobulin superfamily member 1): X-linked central congenital hypothyroidism with late-onset testicular enlargement (OMIM:300888, 16/24)
- LHX3 (LIM homeobox 3): Hypothyroidism due to deficient transcription factors involved in pituitary development or function (ORPHA:226307, frequent)
- LHX4 (LIM homeobox 4): Hypothyroidism due to deficient transcription factors involved in pituitary development or function (ORPHA:226307, frequent)
- NF2 (NF2, moesin-ezrin-radixin like (MERLIN) tumor suppressor): Meningioma (ORPHA:2495, occasional)
- PDGFB (platelet derived growth factor subunit B): Meningioma (ORPHA:2495, occasional)
- PIK3CA (phosphatidylinositol-4,5-bisphosphate 3-kinase catalytic subunit alpha): Meningioma (ORPHA:2495, occasional)
- PNPLA6 (patatin like domain 6, lysophospholipase): Oliver-McFarlane syndrome (OMIM:275400, 1/1)
- POU1F1 (POU class 1 homeobox 1): Hypothyroidism due to deficient transcription factors involved in pituitary development or function (ORPHA:226307, frequent); pituitary hormone deficiency, combined, 1 (OMIM:613038, 2/2)
- PROP1 (PROP paired-like homeobox 1): pituitary hormone deficiency, combined, 2 (OMIM:262600, 4/4); Hypothyroidism due to deficient transcription factors involved in pituitary development or function (ORPHA:226307, frequent)
- RBM28 (RNA binding motif protein 28): ANE syndrome (ORPHA:157954, occasional)
- SMARCB1 (SWI/SNF related BAF chromatin remodeling complex subunit B1): Meningioma (ORPHA:2495, occasional)
- SMARCE1 (SWI/SNF related BAF chromatin remodeling complex subunit E1): Meningioma (ORPHA:2495, occasional)
- SMO (smoothened, frizzled class receptor): Meningioma (ORPHA:2495, occasional)
- SUFU (SUFU negative regulator of hedgehog signaling): Meningioma (ORPHA:2495, occasional)
- TERT (telomerase reverse transcriptase): Meningioma (ORPHA:2495, occasional)
- TRAF7 (TNF receptor associated factor 7): Meningioma (ORPHA:2495, occasional)
- TRHR (thyrotropin releasing hormone receptor): Resistance to thyrotropin-releasing hormone syndrome (ORPHA:99832, frequent)

Phenotype: Reduced circulating prolactin concentration
A reduced level of prolactin in the blood circulation. Prolactin is a protein hormone that is secreted by lactotrophs in the anterior pituitary and that stimulates mammary gland development and milk production.
Identifier: HP:0008202
Synonyms: Prolactin deficiency
Parent terms: is a Abnormal prolactin level
